Organism: Homo sapiens
Source: miEAA, GO Annotations mature

microRNAs (1):
hsa-miR-675-5p

microRNA set: negative regulation of ATP biosynthetic process (GO:2001170)
